cell-cell junction
Gallus gallus, Gene Ontology annotations

A cell junction that forms a connection between two or more cells of an organism; excludes direct cytoplasmic intercellular bridges, such as ring canals in insects.

Identifier: GO:0005911
Synonyms: intercellular junction
Parent terms: is a anchoring junction
Child terms with annotated genes: adherens junction (122); fascia adherens (6); gap junction (28); desmosome (23); paranodal junction (8); filtration diaphragm (3); apical junction complex (100); cell-cell contact zone (42); intercellular canaliculus (3); tight junction (87)
Aspect: cellular component
Evidence codes: IBA biological aspect of ancestor; IDA direct assay; IEA electronic annotation; ISO sequence orthology; ISS sequence or structural similarity

Genes annotated directly (10):
- TENM2 (teneurin transmembrane protein 2): located in, ISS
- YAP1 (Yes associated protein 1): located in, IEA; ISS
- PTPRJ (protein tyrosine phosphatase, receptor type J): located in, ISS
- VCL (vinculin): located in, IDA PMID:20584916; ISS; IEA
- CDH11 (cadherin 11): located in, IDA PMID:17562872
- FZD4 (frizzled class receptor 4): located in, IEA; ISO PMID:11044615
- CDH1 (cadherin 1): located in, ISS
- CDH2 (cadherin 2): located in, IDA (part of somite) PMID:3553211; IEA
- NRCAM (neuronal cell adhesion molecule): located in, IDA PMID:2045418
- SRC (SRC proto-oncogene, non-receptor tyrosine kinase): located in, IEA; ISS

Genes annotated directly: located in, IEA (81):
RPGRIP1L, COPS3, CTNNA1, TSTD1, GJA1, TEK, FLRT2, VANGL2, PRKCH, NPHP1, APOLD1, CD2AP, IQGAP3, DLG1, PARD3, JCAD, CLDN5, PRKD1, PTPRK, CTNND1, PRKCZ, AHI1, DNMBP, JUP, SH3KBP1,
MLC1, NECTIN3, MPP5, PKP3, DSP, LCK, CADM3, PAK1, RHO, FLRT3, LAMA1, SV2A, ITGB3, NPHS2, NPHP4, AFDN, SCRIB, CD3E, CDC42, CTNNB1, GRB2, HEPACAM, PTPRU, PECAM1, KRIT1,
AQP3, ECT2, JAM3, PAK2, SPECC1L, CSK, CLDN2, PTPN6, P2RX7, MICALL2, GRHL2, A0A8V0YZ36, THEMIS, PIK3R1, MAPK15, SLC2A2, CRB1, PKP2, ADD3, NGFR, CDH4, PACSIN2, CDH5, SKAP1, RAP1B,
PDXP, PLEKHA7, CADM1, FLRT1, WASF2, KIT

Genes annotated directly: is active in, IBA | located in, IEA (12):
A0A8V0YZ16 CASK EPB41L3 FRS2 IGSF11 KIRREL1 LIN7C MAGI1 MAGI3 PTK7 TMEM47 USP53

Genes annotated directly: is active in, IBA (32):
- A0A1L1RJB9
- A0A8V0XTP1
- A0A8V0YKL7
- A0A8V0ZTF3
- ADGRL3 (adhesion G protein-coupled receptor L3)
- CDH23 (cadherin related 23)
- CDHR3 (cadherin related family member 3)
- CELSR3 (cadherin EGF LAG seven-pass G-type receptor 3)
- DCHS1 (dachsous cadherin-related 1)
- DES (desmin)
- EPB41 (erythrocyte membrane protein band 4.1)
- EPB41L1 (erythrocyte membrane protein band 4.1 like 1)
- EPB41L2 (erythrocyte membrane protein band 4.1 like 2)
- FRMD1 (FERM domain containing 1)
- FRMD6 (FERM domain containing 6)
- HSPG2 (heparan sulfate proteoglycan 2)
- KIRREL3 (kirre like nephrin family adhesion molecule 3)
- LIMS1 (LIM zinc finger domain containing 1)
- LIMS2 (LIM zinc finger domain containing 2)
- LOC422295 (uncharacterized LOC422295)
- LPXN (leupaxin)
- MPP1 (membrane palmitoylated protein 1)
- MPP2 (membrane palmitoylated protein 2)
- MPP3 (membrane palmitoylated protein 3)
- MPP7 (membrane palmitoylated protein 7)
- OPCML (opioid binding protein/cell adhesion molecule like)
- PDZD11 (PDZ domain containing 11)
- PERPA (p53 apoptosis effector related to PMP22 A)
- PERPB (p53 apoptosis effector related to PMP22 B)
- PXN (paxillin)
- VSIG10 (V-set and immunoglobulin domain containing 10)
- VSIG10L (V-set and immunoglobulin domain containing 10 like)

Genes annotated directly: colocalizes with, IEA (4):
A0A8V0ZI40 ADAM17 FGFR4 TRPC4

Further genes annotated to more specific terms (212):
CDH13, DLL1, SLC31A1, RAP2B, IGSF5, EZR, PANX2, CLDN23, CTNNA3, CTGFL, TJP2, CDH3, RDX, PNN, AMOTL2, LOC421195, SHROOM2, CTNNA2, CDH12, MARVELD2, LDB3, CDH9, ABCB1, BVES, B4GALT1,
A0A8V0XSJ3, LRRC7, LOC428702, TMEM204, CLDN3, AMOTL1, WWTR1, GJC2, A0A8V0X3V8, FRMD4B, BLOC1S6, SCN4B, GJA4, ARVCF, CLDN20, OBSCN, EFNA5, GJB1, TJP1, A0A8V0YC15, A0A8V0ZXA3, BAIAP2L2, ITGB6, CDHR5, CCN3,
NHERF4, LOC107049146, LOC414835, MAP3K1, CDH22, LUZP1, FHOD1, CGN, A0A8V0Z5U7, FAT2, CGNL1, JAG1, EPB41L5, CNTNAP2, A0A8V0ZRK3, PANX1, CLDN19, EVPL, PGM5, UBN1, ARHGAP17, PDLIM5, CDC42EP4, TNKS1BP1, NRAP,
OCLN, LOC427973, CDH7, CDCA3, CRB2, ESAM, CLMP, CNTNAP1, CCDC85A, CLDN11, A0A8V0YYA8, EPCAM, VAPA, SSX2IP, GJD4, MSN, FBF1, MYH9, TRPC6, WISP1, MPDZ, KAZN, LIMD1, TRPV4, AMOT,
PKP1, VEZT, APC, KLHL24, PPL, DSC1, GJC3, DSG2, JAM2, TBCD, TNK2, FLCN, SCN5A, CLDN18, TJP3, GJA8, CDH15, CDH17, AJM1, CELSR2, NECTIN1, GJB5, PDLIM7, DLG5, A0A8V0XCG4,
WTIP, SPTAN1, PPP1CA, ASH1L, POPDC2, CYTH1, AJAP1, TP53BP2, MICALL1, ADD1, RAPGEF2, GJD2, CD99L2, A0A8V0Z084, CDH8, CDHR1, LOC100858925, NOTCH1, STRN, XIRP1, A0A8V1AKK7, CLDN34, GJA3, ACTN1, TMIGD1,
LOC121109863, FGF13, CLDN16, GJA9, A0A8V0Y0H8, DSG4, GJA10, PARD3B, PPP1R13B, GJB6, MYO1E, EHD4, CDH10, CCDC85C, CLDN10, NDRG1, SHROOM1, FRMD4A, LOC395944, ANK3, FAM129B, SPTBN2, SGSM3, FRMD5, BMPR2,
ILDR1, PARD6A, MPP4, ITGB1, CLDN12, NF2L, SH3BP1, CLDN1, CDH6, GJA5, KIFC2, CDH20, ILDR2, WNK4, PATJ, PANX3, C1QTNF5, FAT3, NF2, ABCB11, SHROOM3, PDLIM4, CD226, SAPCD2, CLDN9,
SIRT2, FGFRL1, POF1B, FERMT2, PDLIM3, CDH19, ATP1B1, CLDN25, GJB2, EPHA2, MARVELD3, LOC101750739
